GO term: histone H3K56 acetyltransferase activity
Species: Candida albicans SC5314
Database: Gene Ontology annotations
Description: Catalysis of the reaction: acetyl-CoA + histone H3 L-lysine (position 56) = CoA + histone H3 N6-acetyl-L-lysine (position 56).
Identifier: GO:0032931
Synonyms: histone acetylase activity (H3-K56 specific); histone acetyltransferase activity (H3-K56 specific); histone H3-K56 acetyltransferase activity; histone lysine N-acetyltransferase activity (H3-K56 specific)
Parent terms: is a histone H3 acetyltransferase activity
Aspect: molecular function
Evidence codes: IBA biological aspect of ancestor; IEA electronic annotation; IMP mutant phenotype

Genes annotated directly (1):
- RTT109 (H3 histone acetyltransferase): enables, IMP PMID:20601951; IEA; IBA
